Ubiquitin carboxyl-terminal hydrolase 10 (USP10)
Therapeutic Target Database, preclinical target

Gene: USP10
Synonyms: Deubiquitinating enzyme 10; Ubiquitin thioesterase 10; Ubiquitin-specific-processing protease 10
Class: Peptidase
EC number: EC 3.4.19.12
Function: Hydrolase that can remove conjugated ubiquitin from target proteins such as p53/TP53, BECN1, SNX3 and CFTR. Acts as an essential regulator of p53/TP53 stability: in unstressed cells, specifically deubiquitinates p53/TP53 in the cytoplasm, leading to counteract MDM2 action and stabilize p53/TP53. Following DNA damage, translocates to the nucleus and deubiquitinates p53/TP53, leading to regulate the p53/TP53-dependent DNA damage response. Component of a regulatory loop that controls autophagy and p53/TP53 levels: mediates deubiquitination of BECN1, a key regulator of autophagy, leading to stabilize the PIK3C3/VPS34-containing complexes. In turn, PIK3C3/VPS34-containing complexes regulate USP10 stability, suggesting the existence of a regulatory system by which PIK3C3/VPS34-containing complexes regulate p53/TP53 protein levels via USP10 and USP13. Does not deubiquitinate MDM2. Deubiquitinates CFTR in early endosomes, enhancing its endocytic recycling. Involved in a TANK-dependent negative feedback response to attenuate NF-kappaB activation via deubiquitinating IKBKG or TRAF6 in response to interleukin-1-beta (IL1B) stimulation or upon DNA damage. Deubiquitinates TBX21 leading to its stabilization.

Drugs by highest clinical status
Preclinical: Spautin 1
